GO term: geranylgeranyl diphosphate synthase activity
Species: Xenopus tropicalis
Database: Gene Ontology annotations
Description: Catalysis of the reaction: (2E,6E)-farnesyl diphosphate + isopentenyl diphosphate = (2E,6E,10E)-geranylgeranyl diphosphate + diphosphate.
Identifier: GO:0004311
Synonyms: farnesyltranstransferase activity; geranylgeranyl pyrophosphate synthase activity; geranylgeranyl pyrophosphate synthetase activity; geranylgeranyl-diphosphate synthase activity; geranylgeranyl-PP synthetase activity
Parent terms: is a prenyl diphosphate synthase activity
Aspect: molecular function
Evidence codes: IBA biological aspect of ancestor; IEA electronic annotation

Genes annotated directly (1):
- ggps1 (geranylgeranyl diphosphate synthase 1): enables, IEA; IBA
